# FOXP1 (forkhead box P1) (part 3 of 8)

Organism: Homo sapiens
Source: GTRD 20.06
Method: at least one ChIP-seq meta-cluster of the factor in the promoter, -1000 to +100 bp from the transcription start site

Bound genes, continued:
ENSG00000184414, ENSG00000185087, ENSG00000185168, ENSG00000186184, ENSG00000186301, ENSG00000186369, ENSG00000186448, ENSG00000186854, ENSG00000186940, ENSG00000187534, ENSG00000187536, ENSG00000187999, ENSG00000188002, ENSG00000188185, ENSG00000188223, ENSG00000188280, ENSG00000188365, ENSG00000188707, ENSG00000196096, ENSG00000196266, ENSG00000196295, ENSG00000196605, ENSG00000196826, ENSG00000196951, ENSG00000197099,
ENSG00000197182, ENSG00000197536, ENSG00000197670, ENSG00000197692, ENSG00000197912, ENSG00000197943, ENSG00000198211, ENSG00000198857, ENSG00000198948, ENSG00000199691, ENSG00000199815, ENSG00000200084, ENSG00000201428, ENSG00000201510, ENSG00000201581, ENSG00000201882, ENSG00000202260, ENSG00000202360, ENSG00000203321, ENSG00000203363, ENSG00000203441, ENSG00000203546, ENSG00000203709, ENSG00000203761, ENSG00000203804,
ENSG00000204011, ENSG00000204055, ENSG00000204060, ENSG00000204183, ENSG00000204188, ENSG00000204422, ENSG00000204685, ENSG00000204709, ENSG00000204791, ENSG00000204860, ENSG00000205105, ENSG00000205361, ENSG00000205534, ENSG00000205622, ENSG00000205625, ENSG00000205794, ENSG00000205822, ENSG00000206090, ENSG00000206120, ENSG00000206145, ENSG00000206417, ENSG00000206549, ENSG00000206828, ENSG00000206832, ENSG00000211643,
ENSG00000211673, ENSG00000211678, ENSG00000211808, ENSG00000212127, ENSG00000212163, ENSG00000212528, ENSG00000212555, ENSG00000212978, ENSG00000213025, ENSG00000213061, ENSG00000213148, ENSG00000213160, ENSG00000213172, ENSG00000213204, ENSG00000213210, ENSG00000213228, ENSG00000213234, ENSG00000213277, ENSG00000213310, ENSG00000213328, ENSG00000213376, ENSG00000213400, ENSG00000213443, ENSG00000213486, ENSG00000213498,
ENSG00000213644, ENSG00000213839, ENSG00000213871, ENSG00000213882, ENSG00000213888, ENSG00000213904, ENSG00000213946, ENSG00000213999, ENSG00000214031, ENSG00000214067, ENSG00000214106, ENSG00000214110, ENSG00000214145, ENSG00000214189, ENSG00000214222, ENSG00000214223, ENSG00000214264, ENSG00000214265, ENSG00000214330, ENSG00000214347, ENSG00000214369, ENSG00000214439, ENSG00000214465, ENSG00000214534, ENSG00000214546,
ENSG00000214593, ENSG00000214646, ENSG00000214759, ENSG00000214772, ENSG00000214796, ENSG00000214823, ENSG00000214826, ENSG00000214900, ENSG00000214999, ENSG00000215067, ENSG00000215094, ENSG00000215105, ENSG00000215110, ENSG00000215154, ENSG00000215158, ENSG00000215237, ENSG00000215296, ENSG00000215409, ENSG00000215440, ENSG00000215447, ENSG00000215448, ENSG00000215464, ENSG00000215483, ENSG00000215812, ENSG00000215838,
ENSG00000215864, ENSG00000215878, ENSG00000216331, ENSG00000216519, ENSG00000216523, ENSG00000216621, ENSG00000216775, ENSG00000217094, ENSG00000217372, ENSG00000217488, ENSG00000217566, ENSG00000217718, ENSG00000217801, ENSG00000217862, ENSG00000217897, ENSG00000218027, ENSG00000218175, ENSG00000218261, ENSG00000218363, ENSG00000218586, ENSG00000218596, ENSG00000218617, ENSG00000218976, ENSG00000219095, ENSG00000219163,
ENSG00000219702, ENSG00000219993, ENSG00000220347, ENSG00000220412, ENSG00000220541, ENSG00000220695, ENSG00000220730, ENSG00000220804, ENSG00000220848, ENSG00000220925, ENSG00000221042, ENSG00000221406, ENSG00000221514, ENSG00000223282, ENSG00000223349, ENSG00000223398, ENSG00000223458, ENSG00000223473, ENSG00000223475, ENSG00000223478, ENSG00000223479, ENSG00000223503, ENSG00000223508, ENSG00000223514, ENSG00000223544,
ENSG00000223546, ENSG00000223599, ENSG00000223635, ENSG00000223653, ENSG00000223725, ENSG00000223734, ENSG00000223741, ENSG00000223745, ENSG00000223768, ENSG00000223791, ENSG00000223797, ENSG00000223799, ENSG00000223819, ENSG00000223935, ENSG00000223965, ENSG00000223986, ENSG00000224012, ENSG00000224032, ENSG00000224040, ENSG00000224043, ENSG00000224063, ENSG00000224086, ENSG00000224093, ENSG00000224110, ENSG00000224157,
ENSG00000224167, ENSG00000224187, ENSG00000224220, ENSG00000224238, ENSG00000224289, ENSG00000224311, ENSG00000224321, ENSG00000224322, ENSG00000224334, ENSG00000224339, ENSG00000224358, ENSG00000224366, ENSG00000224367, ENSG00000224407, ENSG00000224410, ENSG00000224418, ENSG00000224431, ENSG00000224441, ENSG00000224465, ENSG00000224467, ENSG00000224505, ENSG00000224565, ENSG00000224579, ENSG00000224584, ENSG00000224607,
ENSG00000224614, ENSG00000224616, ENSG00000224647, ENSG00000224680, ENSG00000224689, ENSG00000224727, ENSG00000224761, ENSG00000224769, ENSG00000224786, ENSG00000224806, ENSG00000224858, ENSG00000224897, ENSG00000224916, ENSG00000224961, ENSG00000224988, ENSG00000225026, ENSG00000225039, ENSG00000225046, ENSG00000225112, ENSG00000225138, ENSG00000225173, ENSG00000225205, ENSG00000225216, ENSG00000225236, ENSG00000225297,
ENSG00000225336, ENSG00000225360, ENSG00000225407, ENSG00000225416, ENSG00000225422, ENSG00000225427, ENSG00000225442, ENSG00000225446, ENSG00000225506, ENSG00000225510, ENSG00000225511, ENSG00000225513, ENSG00000225650, ENSG00000225672, ENSG00000225675, ENSG00000225678, ENSG00000225727, ENSG00000225746, ENSG00000225760, ENSG00000225787, ENSG00000225795, ENSG00000225806, ENSG00000225813, ENSG00000225816, ENSG00000225832,
ENSG00000225839, ENSG00000225858, ENSG00000225864, ENSG00000225880, ENSG00000225885, ENSG00000225914, ENSG00000225938, ENSG00000225969, ENSG00000225975, ENSG00000225978, ENSG00000225979, ENSG00000226007, ENSG00000226025, ENSG00000226032, ENSG00000226038, ENSG00000226040, ENSG00000226048, ENSG00000226054, ENSG00000226067, ENSG00000226098, ENSG00000226200, ENSG00000226209, ENSG00000226212, ENSG00000226239, ENSG00000226242,
ENSG00000226247, ENSG00000226314, ENSG00000226352, ENSG00000226356, ENSG00000226386, ENSG00000226396, ENSG00000226419, ENSG00000226432, ENSG00000226435, ENSG00000226445, ENSG00000226510, ENSG00000226580, ENSG00000226652, ENSG00000226659, ENSG00000226756, ENSG00000226766, ENSG00000226803, ENSG00000226810, ENSG00000226819, ENSG00000226822, ENSG00000226840, ENSG00000226853, ENSG00000226864, ENSG00000226881, ENSG00000226912,
ENSG00000226942, ENSG00000226944, ENSG00000226954, ENSG00000226964, ENSG00000226965, ENSG00000226968, ENSG00000227008, ENSG00000227014, ENSG00000227028, ENSG00000227036, ENSG00000227038, ENSG00000227068, ENSG00000227087, ENSG00000227110, ENSG00000227141, ENSG00000227175, ENSG00000227195, ENSG00000227201, ENSG00000227203, ENSG00000227236, ENSG00000227382, ENSG00000227398, ENSG00000227486, ENSG00000227492, ENSG00000227508,
ENSG00000227540, ENSG00000227543, ENSG00000227573, ENSG00000227589, ENSG00000227615, ENSG00000227634, ENSG00000227682, ENSG00000227702, ENSG00000227710, ENSG00000227742, ENSG00000227766, ENSG00000227775, ENSG00000227790, ENSG00000227799, ENSG00000227817, ENSG00000227834, ENSG00000227835, ENSG00000227836, ENSG00000227864, ENSG00000227907, ENSG00000227946, ENSG00000227953, ENSG00000227959, ENSG00000227962, ENSG00000227969,
ENSG00000228015, ENSG00000228037, ENSG00000228040, ENSG00000228043, ENSG00000228124, ENSG00000228144, ENSG00000228161, ENSG00000228175, ENSG00000228201, ENSG00000228217, ENSG00000228225, ENSG00000228242, ENSG00000228252, ENSG00000228261, ENSG00000228265, ENSG00000228274, ENSG00000228275, ENSG00000228288, ENSG00000228293, ENSG00000228323, ENSG00000228327, ENSG00000228340, ENSG00000228350, ENSG00000228352, ENSG00000228364,
ENSG00000228372, ENSG00000228393, ENSG00000228404, ENSG00000228415, ENSG00000228432, ENSG00000228437, ENSG00000228473, ENSG00000228481, ENSG00000228485, ENSG00000228499, ENSG00000228504, ENSG00000228507, ENSG00000228512, ENSG00000228530, ENSG00000228548, ENSG00000228590, ENSG00000228616, ENSG00000228624, ENSG00000228663, ENSG00000228687, ENSG00000228695, ENSG00000228700, ENSG00000228737, ENSG00000228750, ENSG00000228757,
ENSG00000228782, ENSG00000228801, ENSG00000228816, ENSG00000228829, ENSG00000228835, ENSG00000228839, ENSG00000228903, ENSG00000228933, ENSG00000228953, ENSG00000228956, ENSG00000229016, ENSG00000229017, ENSG00000229023, ENSG00000229036, ENSG00000229068, ENSG00000229112, ENSG00000229118, ENSG00000229119, ENSG00000229143, ENSG00000229152, ENSG00000229155, ENSG00000229167, ENSG00000229186, ENSG00000229204, ENSG00000229228,
ENSG00000229249, ENSG00000229276, ENSG00000229282, ENSG00000229291, ENSG00000229303, ENSG00000229334, ENSG00000229338, ENSG00000229388, ENSG00000229421, ENSG00000229431, ENSG00000229466, ENSG00000229468, ENSG00000229473, ENSG00000229498, ENSG00000229539, ENSG00000229559, ENSG00000229582, ENSG00000229595, ENSG00000229609, ENSG00000229612, ENSG00000229666, ENSG00000229694, ENSG00000229707, ENSG00000229715, ENSG00000229723,
ENSG00000229766, ENSG00000229814, ENSG00000229862, ENSG00000229892, ENSG00000229922, ENSG00000229927, ENSG00000229931, ENSG00000229947, ENSG00000229948, ENSG00000229970, ENSG00000229989, ENSG00000230021, ENSG00000230043, ENSG00000230046, ENSG00000230091, ENSG00000230101, ENSG00000230104, ENSG00000230124, ENSG00000230138, ENSG00000230155, ENSG00000230157, ENSG00000230184, ENSG00000230185, ENSG00000230201, ENSG00000230202,
ENSG00000230216, ENSG00000230284, ENSG00000230310, ENSG00000230312, ENSG00000230313, ENSG00000230385, ENSG00000230409, ENSG00000230434, ENSG00000230438, ENSG00000230482, ENSG00000230515, ENSG00000230525, ENSG00000230530, ENSG00000230551, ENSG00000230555, ENSG00000230570, ENSG00000230585, ENSG00000230593, ENSG00000230618, ENSG00000230641, ENSG00000230647, ENSG00000230658, ENSG00000230695, ENSG00000230710, ENSG00000230731,
ENSG00000230832, ENSG00000230852, ENSG00000230866, ENSG00000230952, ENSG00000230955, ENSG00000230980, ENSG00000230992, ENSG00000231017, ENSG00000231031, ENSG00000231113, ENSG00000231147, ENSG00000231154, ENSG00000231160, ENSG00000231170, ENSG00000231188, ENSG00000231196, ENSG00000231207, ENSG00000231210, ENSG00000231265, ENSG00000231292, ENSG00000231294, ENSG00000231304, ENSG00000231331, ENSG00000231392, ENSG00000231398,
ENSG00000231424, ENSG00000231544, ENSG00000231547, ENSG00000231566, ENSG00000231579, ENSG00000231584, ENSG00000231643, ENSG00000231703, ENSG00000231711, ENSG00000231758, ENSG00000231770, ENSG00000231793, ENSG00000231795, ENSG00000231840, ENSG00000231856, ENSG00000231881, ENSG00000231884, ENSG00000231909, ENSG00000231920, ENSG00000231926, ENSG00000231976, ENSG00000231988, ENSG00000231991, ENSG00000232022, ENSG00000232059,
ENSG00000232065, ENSG00000232098, ENSG00000232104, ENSG00000232118, ENSG00000232162, ENSG00000232202, ENSG00000232238, ENSG00000232298, ENSG00000232334, ENSG00000232342, ENSG00000232409, ENSG00000232412, ENSG00000232445, ENSG00000232455, ENSG00000232480, ENSG00000232487, ENSG00000232504, ENSG00000232618, ENSG00000232668, ENSG00000232696, ENSG00000232743, ENSG00000232756, ENSG00000232874, ENSG00000232903, ENSG00000232909,
ENSG00000232912, ENSG00000232963, ENSG00000232983, ENSG00000233008, ENSG00000233021, ENSG00000233038, ENSG00000233044, ENSG00000233058, ENSG00000233081, ENSG00000233098, ENSG00000233108, ENSG00000233203, ENSG00000233246, ENSG00000233247, ENSG00000233255, ENSG00000233270, ENSG00000233292, ENSG00000233328, ENSG00000233352, ENSG00000233367, ENSG00000233396, ENSG00000233410, ENSG00000233456, ENSG00000233483, ENSG00000233487,
ENSG00000233491, ENSG00000233492, ENSG00000233509, ENSG00000233526, ENSG00000233529, ENSG00000233547, ENSG00000233639, ENSG00000233661, ENSG00000233672, ENSG00000233684, ENSG00000233720, ENSG00000233730, ENSG00000233747, ENSG00000233766, ENSG00000233780, ENSG00000233797, ENSG00000233806, ENSG00000233825, ENSG00000233836, ENSG00000233860, ENSG00000233868, ENSG00000233902, ENSG00000233975, ENSG00000234001, ENSG00000234041,
ENSG00000234076, ENSG00000234102, ENSG00000234174, ENSG00000234233, ENSG00000234262, ENSG00000234279, ENSG00000234281, ENSG00000234282, ENSG00000234283, ENSG00000234323, ENSG00000234336, ENSG00000234350, ENSG00000234383, ENSG00000234509, ENSG00000234571, ENSG00000234590, ENSG00000234625, ENSG00000234648, ENSG00000234663, ENSG00000234678, ENSG00000234685, ENSG00000234688, ENSG00000234690, ENSG00000234703, ENSG00000234784,
ENSG00000234789, ENSG00000234816, ENSG00000234819, ENSG00000234838, ENSG00000234928, ENSG00000234961, ENSG00000234997, ENSG00000235010, ENSG00000235020, ENSG00000235021, ENSG00000235045, ENSG00000235072, ENSG00000235084, ENSG00000235151, ENSG00000235159, ENSG00000235166, ENSG00000235181, ENSG00000235189, ENSG00000235214, ENSG00000235237, ENSG00000235354, ENSG00000235361, ENSG00000235371, ENSG00000235422, ENSG00000235489,
ENSG00000235494, ENSG00000235501, ENSG00000235512, ENSG00000235522, ENSG00000235534, ENSG00000235586, ENSG00000235587, ENSG00000235629, ENSG00000235645, ENSG00000235665, ENSG00000235729, ENSG00000235734, ENSG00000235748, ENSG00000235790, ENSG00000235822, ENSG00000235879, ENSG00000235901, ENSG00000235910, ENSG00000235911, ENSG00000235944, ENSG00000235988, ENSG00000235991, ENSG00000236008, ENSG00000236021, ENSG00000236030,
ENSG00000236035, ENSG00000236053, ENSG00000236153, ENSG00000236172, ENSG00000236200, ENSG00000236208, ENSG00000236255, ENSG00000236269, ENSG00000236274, ENSG00000236278, ENSG00000236307, ENSG00000236318, ENSG00000236333, ENSG00000236341, ENSG00000236352, ENSG00000236388, ENSG00000236407, ENSG00000236445, ENSG00000236474, ENSG00000236504, ENSG00000236514, ENSG00000236519, ENSG00000236527, ENSG00000236535, ENSG00000236549,
ENSG00000236591, ENSG00000236603, ENSG00000236617, ENSG00000236643, ENSG00000236677, ENSG00000236698, ENSG00000236773, ENSG00000236779, ENSG00000236814, ENSG00000236816, ENSG00000236847, ENSG00000236869, ENSG00000237021, ENSG00000237027, ENSG00000237054, ENSG00000237073, ENSG00000237092, ENSG00000237126, ENSG00000237139, ENSG00000237158, ENSG00000237166, ENSG00000237193, ENSG00000237265, ENSG00000237276, ENSG00000237298,
ENSG00000237301, ENSG00000237323, ENSG00000237417, ENSG00000237436, ENSG00000237453, ENSG00000237494, ENSG00000237525, ENSG00000237529, ENSG00000237553, ENSG00000237601, ENSG00000237612, ENSG00000237637, ENSG00000237643, ENSG00000237655, ENSG00000237701, ENSG00000237719, ENSG00000237748, ENSG00000237753, ENSG00000237854, ENSG00000237879, ENSG00000237888, ENSG00000237945, ENSG00000237970, ENSG00000237980, ENSG00000238029,
ENSG00000238042, ENSG00000238045, ENSG00000238058, ENSG00000238063, ENSG00000238072, ENSG00000238094, ENSG00000238123, ENSG00000238132, ENSG00000238141, ENSG00000238164, ENSG00000238166, ENSG00000238221, ENSG00000238251, ENSG00000238279, ENSG00000238287, ENSG00000238344, ENSG00000239265, ENSG00000239280, ENSG00000239500, ENSG00000239523, ENSG00000239524, ENSG00000239528, ENSG00000239559, ENSG00000239569, ENSG00000239763,
ENSG00000239828, ENSG00000239899, ENSG00000239911, ENSG00000239926, ENSG00000239944, ENSG00000239969, ENSG00000239985, ENSG00000240002, ENSG00000240033, ENSG00000240040, ENSG00000240050, ENSG00000240063, ENSG00000240107, ENSG00000240163, ENSG00000240216, ENSG00000240429, ENSG00000240634, ENSG00000240667, ENSG00000240777, ENSG00000240790, ENSG00000240869, ENSG00000240875, ENSG00000240935, ENSG00000240992, ENSG00000241022,
ENSG00000241073, ENSG00000241146, ENSG00000241228, ENSG00000241255, ENSG00000241295, ENSG00000241411, ENSG00000241434, ENSG00000241529, ENSG00000241592, ENSG00000241641, ENSG00000241695, ENSG00000241879, ENSG00000241932, ENSG00000242073, ENSG00000242154, ENSG00000242198, ENSG00000242262, ENSG00000242292, ENSG00000242324, ENSG00000242337, ENSG00000242390, ENSG00000242444, ENSG00000242507, ENSG00000242536, ENSG00000242552,
ENSG00000242602, ENSG00000242759, ENSG00000242791, ENSG00000242797, ENSG00000242814, ENSG00000243014, ENSG00000243024, ENSG00000243243, ENSG00000243276, ENSG00000243295, ENSG00000243368, ENSG00000243479, ENSG00000243491, ENSG00000243501, ENSG00000243583, ENSG00000243675, ENSG00000243694, ENSG00000243766, ENSG00000243802, ENSG00000244036, ENSG00000244065, ENSG00000244153, ENSG00000244167, ENSG00000244239, ENSG00000244255,
ENSG00000244265, ENSG00000244286, ENSG00000244295, ENSG00000244301, ENSG00000244358, ENSG00000244422, ENSG00000244513, ENSG00000244560, ENSG00000244573, ENSG00000244604, ENSG00000244619, ENSG00000244627, ENSG00000244642, ENSG00000244668, ENSG00000244676, ENSG00000244879, ENSG00000245059, ENSG00000245156, ENSG00000245261, ENSG00000245281, ENSG00000245322, ENSG00000245468, ENSG00000245526, ENSG00000245552, ENSG00000245750,
ENSG00000245904, ENSG00000245910, ENSG00000245958, ENSG00000245970, ENSG00000246095, ENSG00000246250, ENSG00000246263, ENSG00000246283, ENSG00000246323, ENSG00000246451, ENSG00000246560, ENSG00000246596, ENSG00000246877, ENSG00000246889, ENSG00000246898, ENSG00000247199, ENSG00000247324, ENSG00000247570, ENSG00000247699, ENSG00000247735, ENSG00000247844, ENSG00000247853, ENSG00000247993, ENSG00000248015, ENSG00000248050,
ENSG00000248092, ENSG00000248101, ENSG00000248121, ENSG00000248126, ENSG00000248161, ENSG00000248235, ENSG00000248275, ENSG00000248278, ENSG00000248409, ENSG00000248461, ENSG00000248503, ENSG00000248539, ENSG00000248547, ENSG00000248571, ENSG00000248626, ENSG00000248641, ENSG00000248708, ENSG00000248711, ENSG00000248727, ENSG00000248740, ENSG00000248766, ENSG00000248795, ENSG00000248807, ENSG00000248821, ENSG00000248846,
ENSG00000248854, ENSG00000248861, ENSG00000248884, ENSG00000248925, ENSG00000248926, ENSG00000248942, ENSG00000248949, ENSG00000248977, ENSG00000248979, ENSG00000248993, ENSG00000248996, ENSG00000249002, ENSG00000249020, ENSG00000249069, ENSG00000249072, ENSG00000249085, ENSG00000249096, ENSG00000249112, ENSG00000249141, ENSG00000249216, ENSG00000249240, ENSG00000249249, ENSG00000249262, ENSG00000249302, ENSG00000249307,
ENSG00000249345, ENSG00000249372, ENSG00000249423, ENSG00000249472, ENSG00000249494, ENSG00000249519, ENSG00000249540, ENSG00000249572, ENSG00000249650, ENSG00000249661, ENSG00000249673, ENSG00000249679, ENSG00000249735, ENSG00000249738, ENSG00000249740, ENSG00000249743, ENSG00000249819, ENSG00000249846, ENSG00000249881, ENSG00000249898, ENSG00000249924, ENSG00000249956, ENSG00000250011, ENSG00000250068, ENSG00000250103,
ENSG00000250115, ENSG00000250174, ENSG00000250222, ENSG00000250244, ENSG00000250247, ENSG00000250264, ENSG00000250299, ENSG00000250332, ENSG00000250343, ENSG00000250349, ENSG00000250357, ENSG00000250362, ENSG00000250400, ENSG00000250515, ENSG00000250519, ENSG00000250522, ENSG00000250546, ENSG00000250568, ENSG00000250592, ENSG00000250600, ENSG00000250602, ENSG00000250629, ENSG00000250634, ENSG00000250644, ENSG00000250645,
ENSG00000250666, ENSG00000250678, ENSG00000250705, ENSG00000250727, ENSG00000250740, ENSG00000250761, ENSG00000250762, ENSG00000250767, ENSG00000250770, ENSG00000250850, ENSG00000250910, ENSG00000250914, ENSG00000250929, ENSG00000250938, ENSG00000251015, ENSG00000251026, ENSG00000251079, ENSG00000251118, ENSG00000251131, ENSG00000251151, ENSG00000251161, ENSG00000251164, ENSG00000251171, ENSG00000251235, ENSG00000251298,
ENSG00000251325, ENSG00000251357, ENSG00000251396, ENSG00000251445, ENSG00000251461, ENSG00000251495, ENSG00000251508, ENSG00000251516, ENSG00000251521, ENSG00000251526, ENSG00000251529, ENSG00000251535, ENSG00000251537, ENSG00000251550, ENSG00000251569, ENSG00000251583, ENSG00000251604, ENSG00000251675, ENSG00000251685, ENSG00000251775, ENSG00000251844, ENSG00000252139, ENSG00000252190, ENSG00000252192, ENSG00000252211,
ENSG00000252230, ENSG00000252284, ENSG00000252425, ENSG00000252574, ENSG00000252787, ENSG00000252804, ENSG00000252839, ENSG00000253047, ENSG00000253086, ENSG00000253111, ENSG00000253133, ENSG00000253172, ENSG00000253173, ENSG00000253196, ENSG00000253217, ENSG00000253227, ENSG00000253234, ENSG00000253237, ENSG00000253257, ENSG00000253265, ENSG00000253269, ENSG00000253320, ENSG00000253330, ENSG00000253338, ENSG00000253341,
ENSG00000253390, ENSG00000253395, ENSG00000253434, ENSG00000253445, ENSG00000253460, ENSG00000253477, ENSG00000253512, ENSG00000253535, ENSG00000253549, ENSG00000253552, ENSG00000253603, ENSG00000253618, ENSG00000253623, ENSG00000253631, ENSG00000253633, ENSG00000253666, ENSG00000253667, ENSG00000253669, ENSG00000253677, ENSG00000253680, ENSG00000253695, ENSG00000253701, ENSG00000253711, ENSG00000253720, ENSG00000253771,
ENSG00000253799, ENSG00000253817, ENSG00000253819, ENSG00000253852, ENSG00000253865, ENSG00000253882, ENSG00000253906, ENSG00000253923, ENSG00000253924, ENSG00000253966, ENSG00000253981, ENSG00000254010, ENSG00000254042, ENSG00000254079, ENSG00000254099, ENSG00000254140, ENSG00000254233, ENSG00000254240, ENSG00000254271, ENSG00000254275, ENSG00000254279, ENSG00000254308, ENSG00000254333, ENSG00000254342, ENSG00000254363,
ENSG00000254427, ENSG00000254433, ENSG00000254450, ENSG00000254481, ENSG00000254483, ENSG00000254509, ENSG00000254554, ENSG00000254555, ENSG00000254610, ENSG00000254635, ENSG00000254678, ENSG00000254687, ENSG00000254692, ENSG00000254699, ENSG00000254732, ENSG00000254762, ENSG00000254779, ENSG00000254780, ENSG00000254791, ENSG00000254843, ENSG00000254853, ENSG00000254854, ENSG00000254860, ENSG00000254887, ENSG00000254893,
ENSG00000254929, ENSG00000254943, ENSG00000254953, ENSG00000254973, ENSG00000254979, ENSG00000254984, ENSG00000255045, ENSG00000255052, ENSG00000255054, ENSG00000255065, ENSG00000255073, ENSG00000255093, ENSG00000255104, ENSG00000255121, ENSG00000255136, ENSG00000255139, ENSG00000255144, ENSG00000255145, ENSG00000255182, ENSG00000255234, ENSG00000255236, ENSG00000255254, ENSG00000255267, ENSG00000255276, ENSG00000255292,
ENSG00000255330, ENSG00000255339, ENSG00000255400, ENSG00000255401, ENSG00000255432, ENSG00000255439, ENSG00000255471, ENSG00000255507, ENSG00000255508, ENSG00000255517, ENSG00000255518, ENSG00000255533, ENSG00000255535, ENSG00000255539, ENSG00000255552, ENSG00000255568, ENSG00000255585, ENSG00000255639, ENSG00000255641, ENSG00000255663, ENSG00000255725, ENSG00000255730, ENSG00000255734, ENSG00000255760, ENSG00000255790,
ENSG00000255819, ENSG00000255823, ENSG00000255864, ENSG00000255872, ENSG00000255900, ENSG00000255916, ENSG00000255949, ENSG00000255966, ENSG00000255968, ENSG00000255992, ENSG00000256007, ENSG00000256028, ENSG00000256030, ENSG00000256035, ENSG00000256073, ENSG00000256083, ENSG00000256098, ENSG00000256100, ENSG00000256128, ENSG00000256159, ENSG00000256164, ENSG00000256196, ENSG00000256206, ENSG00000256210, ENSG00000256211,
ENSG00000256237, ENSG00000256271, ENSG00000256371, ENSG00000256377, ENSG00000256379, ENSG00000256407, ENSG00000256500, ENSG00000256514, ENSG00000256566, ENSG00000256591, ENSG00000256594, ENSG00000256632, ENSG00000256640, ENSG00000256643, ENSG00000256646, ENSG00000256661, ENSG00000256663, ENSG00000256664, ENSG00000256678, ENSG00000256725, ENSG00000256742, ENSG00000256817, ENSG00000256825, ENSG00000256826, ENSG00000256851,
ENSG00000256861, ENSG00000256950, ENSG00000256966, ENSG00000256969, ENSG00000256984, ENSG00000256987, ENSG00000257052, ENSG00000257135, ENSG00000257137, ENSG00000257155, ENSG00000257169, ENSG00000257221, ENSG00000257252, ENSG00000257303, ENSG00000257327, ENSG00000257341, ENSG00000257345, ENSG00000257355, ENSG00000257379, ENSG00000257433, ENSG00000257488, ENSG00000257489, ENSG00000257512, ENSG00000257545, ENSG00000257666,
ENSG00000257767, ENSG00000257800, ENSG00000257808, ENSG00000257818, ENSG00000257830, ENSG00000257839, ENSG00000257847, ENSG00000257878, ENSG00000257896, ENSG00000257920, ENSG00000257921, ENSG00000257953, ENSG00000257954, ENSG00000258017, ENSG00000258048, ENSG00000258052, ENSG00000258064, ENSG00000258082, ENSG00000258101, ENSG00000258130, ENSG00000258153, ENSG00000258168, ENSG00000258179, ENSG00000258186, ENSG00000258210,
ENSG00000258230, ENSG00000258256, ENSG00000258271, ENSG00000258284, ENSG00000258285, ENSG00000258290, ENSG00000258300, ENSG00000258311, ENSG00000258325, ENSG00000258332, ENSG00000258352, ENSG00000258376, ENSG00000258380, ENSG00000258384, ENSG00000258404, ENSG00000258446, ENSG00000258457, ENSG00000258465, ENSG00000258466, ENSG00000258469, ENSG00000258474, ENSG00000258504, ENSG00000258529, ENSG00000258539, ENSG00000258570,
ENSG00000258623, ENSG00000258626, ENSG00000258629, ENSG00000258633, ENSG00000258650, ENSG00000258653, ENSG00000258655, ENSG00000258656, ENSG00000258658, ENSG00000258665, ENSG00000258666, ENSG00000258668, ENSG00000258674, ENSG00000258677, ENSG00000258704, ENSG00000258726, ENSG00000258728, ENSG00000258743, ENSG00000258748, ENSG00000258752, ENSG00000258777, ENSG00000258790, ENSG00000258802, ENSG00000258809, ENSG00000258829,
ENSG00000258881, ENSG00000258887, ENSG00000258897, ENSG00000258924, ENSG00000258941, ENSG00000258944, ENSG00000258957, ENSG00000258964, ENSG00000258982, ENSG00000258983, ENSG00000258989, ENSG00000258990, ENSG00000258996, ENSG00000258999, ENSG00000259003, ENSG00000259013, ENSG00000259020, ENSG00000259021, ENSG00000259022, ENSG00000259054, ENSG00000259059, ENSG00000259060, ENSG00000259066, ENSG00000259068, ENSG00000259088
